# PD007963

Organism: Homo sapiens
Source: Probes & Drugs

Targets (6):
- ALDH1A1 (aldehyde dehydrogenase 1 family member A1): biochemical pActivity 4.0
- AMPC: biochemical pActivity 4.0
- KMT2A (lysine methyltransferase 2A): biochemical pActivity 4.5
- MEN1 (menin 1): biochemical pActivity 4.5
- NPSR1 (neuropeptide S receptor 1): biochemical pActivity 5.0
- SGSM3 (small G protein signaling modulator 3): biochemical pActivity 6.29
